PAPPA2 (Homo sapiens): relations recorded in curated interaction databases

PAPPA2 interacts with ATF7IP (BIND/IntAct) [PMID 15231748]; IGFBP3 (BioGRID) [PMID 11264294]; SMAD4 (BIND/IntAct/BioGRID) [PMID 15231748]; ZNF512B (BIND/IntAct/BioGRID) [PMID 15231748].